TG(14:1(9Z)/22:2(13Z,16Z)/20:3n6)
Homo sapiens, Harmonizome dataset HMDB Metabolites of Enzymes

Link: http://www.hmdb.ca/metabolites/HMDB48195
Set type: metabolite
Association: protein-metabolite associations by manual literature curation
Measurement: association by literature curation

Genes (34):
CETP MOGAT2 LIPA LIPC PNPLA4 APOB DGAT1 APOC3 CPT1A CPT1B PLB1 LIPG PNLIP CD36 P4HB MGLL LPL SLC27A1 APOA4 PNLIPRP1 PNLIPRP2 LIPE CES1 PNPLA3 MOGAT3
MOGAT1 DGAT2 APOA1 MTTP APOE CEL CPT2 LIPF APOA5
